intoxication
Homo sapiens, Harmonizome dataset GeneRIF Biological Term Annotations

Set type: biological term
Association: gene-biological term associations from literature-supported statements describing functions of genes
Measurement: association by literature curation

Genes (21):
ACE AKT1 CAT CDH1 CDKN1A CYP2B6 CYP2D6 DNAJB11 GSK3B GSTM1 GSTT1 KDR LTF LYZ MAP2K1 MTHFR NOS2 SMPD1 SOD1 STUB1 TMX1
